Organism: Escherichia coli K-12 MG1655
Source: iModulonDB, dataset precise1k
Method: independent component analysis of an RNA expression compendium
Expression variance explained: 1.22%

Member genes:
- pdhR (b0113): DNA-binding transcriptional dual regulator PdhR [Transcription]
- acnB (b0118): hypothetical protein [Energy production and conversion]
- gcd (b0124): quinoprotein glucose dehydrogenase [Carbohydrate transport and metabolism]
- betB (b0312): betaine aldehyde dehydrogenase [Energy production and conversion]
- betI (b0313): DNA-binding transcriptional repressor BetI [Transcription]
- betT (b0314): choline:H(+) symporter [Cell wall/membrane/envelope biogenesis]
- prpR (b0330): DNA-binding transcriptional dual regulator PrpR [Transcription]
- mhpR (b0346): DNA-binding transcriptional activator MhpR [Transcription]
- cyoA (b0432): cytochrome bo3 ubiquinol oxidase subunit 2 [Energy production and conversion]
- ylaC (b0458): putative inner membrane protein [Function unknown]
- ybcV (b0558): DLP12 prophage; protein YbcV [Amino acid transport and metabolism]
- ybcW (b0559): DLP12 prophage; protein YbcW
- appY (b0564): DNA-binding transcriptional activator AppY [Transcription]
- gltA (b0720): citrate synthase [Energy production and conversion]
- sdhC (b0721): succinate:quinone oxidoreductase, membrane protein SdhC [Energy production and conversion]
- cydA (b0733): cytochrome bd-I ubiquinol oxidase subunit I [Energy production and conversion]
- cydB (b0734): cytochrome bd-I ubiquinol oxidase subunit II [Energy production and conversion]
- modF (b0760): ABC family protein ModF [Inorganic ion transport and metabolism]
- bssR (b0836): regulator of biofilm formation [Function unknown]
- ybjM (b0848): putative inner membrane protein [Function unknown]
- focA (b0904): formate channel FocA [Inorganic ion transport and metabolism]
- putA (b1014): fused DNA-binding transcriptional repressor/proline dehydrogenase/1-pyrroline-5-carboxylate dehydrogenase PutA [Transcription]
- phoH (b1020): ATP-binding protein PhoH [Signal transduction mechanisms]
- icd (b1136): isocitrate dehydrogenase [Energy production and conversion]
- bluF (b1163): blue light-responsive regulator of BluR [Signal transduction mechanisms]
- ymgA (b1165): putative two-component system connector protein YmgA [Function unknown]
- dadA (b1189): D-amino acid dehydrogenase [Amino acid transport and metabolism]
- dadX (b1190): alanine racemase 2 [Amino acid transport and metabolism]
- ompW (b1256): outer membrane protein W [Cell wall/membrane/envelope biogenesis]
- acnA (b1276): aconitate hydratase 1 [Energy production and conversion]
- puuA (b1297): glutamate-putrescine ligase [Amino acid transport and metabolism]
- puuD (b1298): gamma-glutamyl-gamma-aminobutyrate hydrolase [Function unknown]
- ynaJ (b1332): DUF2534 domain-containing protein YnaJ [Function unknown]
- feaR (b1384): DNA-binding transcriptional activator FeaR [Transcription]
- aldA (b1415): aldehyde dehydrogenase A [Energy production and conversion]
- ydcI (b1422): putative DNA-binding transcriptional repressor YdcI [Transcription]
- ydgC (b1607): GlpM family protein [Function unknown]
- fumC (b1611): fumarase C [Energy production and conversion]
- fumA (b1612): fumarase A [Energy production and conversion]
- yeaC (b1777): conserved protein YeaC [Function unknown]
- msrB (b1778): methionine sulfoxide reductase B [Post-translational modification, protein turnover,and chaperones]
- yehD (b2111): putative fimbrial protein YehD [Cell motility]
- mglA (b2149): D-galactose/methyl-galactoside ABC transporter ATP binding subunit [Inorganic ion transport and metabolism]
- mglB (b2150): D-galactose/methyl-galactoside ABC transporter periplasmic binding protein [Carbohydrate transport and metabolism]
- yeiQ (b2172): putative dehydrogenase, NAD-dependent [Carbohydrate transport and metabolism]
- yejG (b2181): protein YejG [Function unknown]
- mqo (b2210): malate:quinone oxidoreductase [Energy production and conversion]
- nuoA (b2288): NADH:quinone oxidoreductase subunit A [Energy production and conversion]
- argT (b2310): lysine/arginine/ornithine ABC transporter periplasmic binding protein [Amino acid transport and metabolism]
- fadI (b2342): 3-ketoacyl-CoA thiolase FadI [Lipid transport and metabolism]
- ndk (b2518): nucleoside diphosphate kinase [Nucleotide transport and metabolism]
- hcaR (b2537): DNA-binding transcriptional dual regulator HcaR [Transcription]
- trxC (b2582): reduced thioredoxin 2 [Post-translational modification, protein turnover,and chaperones]
- kgtP (b2587): alpha-ketoglutarate:H(+) symporter [Amino acid transport and metabolism]
- yqeF (b2844): putative acyltransferase [Lipid transport and metabolism]
- yqeI (b2847): putative transcriptional regulator YqeI [Transcription]
- glcC (b2980): DNA-binding transcriptional dual regulator GlcC [Transcription]
- kefB (b3350): K(+) : H(+) antiporter KefB [Inorganic ion transport and metabolism]
- kefG (b3351): protein required for KefB activity [Function unknown]
- nudE (b3397): ADP-sugar diphosphatase NudE [Replication, recombination and repair]
- feoA (b3408): ferrous iron transport protein A [Inorganic ion transport and metabolism]
- feoB (b3409): Fe(2(+)) transporter FeoB [Inorganic ion transport and metabolism]
- glpE (b3425): thiosulfate sulfurtransferase GlpE [Inorganic ion transport and metabolism]
- ugpB (b3453): sn-glycerol 3-phosphate ABC transporter periplasmic binding protein [Inorganic ion transport and metabolism]
- yhjE (b3523): putative transporter YhjE [Inorganic ion transport and metabolism]
- dctA (b3528): C4 dicarboxylate/orotate:H(+) symporter [Energy production and conversion]
- lldP (b3603): lactate/glycolate:H(+) symporter LldP [Energy production and conversion]
- lldR (b3604): DNA-binding transcriptional dual regulator LldR [Transcription]
- lldD (b3605): L-lactate dehydrogenase [Energy production and conversion]
- rarD (b3819): putative transporter RarD [Function unknown]
- yigI (b3820): putative thioesterase YigI [Secondary metabolites biosynthesis, transport, and catabolism]
- fadB (b3846): dodecenoyl-CoA delta-isomerase, enoyl-CoA hydratase, 3-hydroxybutyryl-CoA epimerase, 3-hydroxyacyl-CoA dehydrogenase [Lipid transport and metabolism]
- fdoG (b3894): formate dehydrogenase O subunit alpha [Energy production and conversion]
- sthA (b3962): soluble pyridine nucleotide transhydrogenase [Energy production and conversion]
- rsd (b3995): regulator of sigma D [Transcription]
- ytfF (b4210): inner membrane protein YtfF [Amino acid transport and metabolism]
- yjiJ (b4332): putative transporter YjiJ [Amino acid transport and metabolism]
- yjiR (b4340): fused putative DNA-binding transcriptional regulator/putative aminotransferase YjiR [Transcription]
- yohO (b4542): UPF0387 family protein YohO
- mntS (b4705): small protein MntS
- ybgU (b4735): protein YbgU

iModulon: ArcA iModulon
Regulator: ArcA
Function: Anaerobiosis; repression of aerobic growth genes during anaerobic growth
Category: Uncharacterized
Overlap with the known regulon: precision 33%, recall 16%
